Organism: Homo sapiens
Source: Enrichr library ARCHS4 TFs Coexp
Set type: genes whose expression correlates most with the named gene across public RNA-seq samples
Resource: http://amp.pharm.mssm.edu/archs4

Genes (299):
MAGEB17, MYCT1, GNPDA2, REM2, RP11-51O6.1, ZNF431, H3P12, LAPTM4B, SVBP, RSPO3, PRKCG, OSBPL9P4, NICOL1, RP11-168P6.2, MEX3A, SLC2A3, RP11-302B13.1, PCDH20, ADAM19, CFAP298, MTND1P32, GFY, RPL27AP8, RP3-393E18.1, GUSBP3,
RHOT1P1, RPS15AP38, CLVS1, SCRT1, RRP7BP, HAPLN1, DENND6B, OAZ3, POU2F2, TEKT2, TUBGCP5, ZNF26, ADGRG1, RPL36AP39, RFPL2, RIIAD1, SAT2, PCDHA3, KDM5A, RNF122, RP11-758I14.3, ANO8, LRRIQ1, RPL38P1, FOXG1,
RPL36AP41, RP11-78H18.2, ZSCAN1, MIDN, GNG4, GPR83, PPP1R1A, ST20, GDPD1, TTC9B, ELAVL4, HECW1, RDX, RP5-878I13.1, ASB6, RP11-410L14.1, CTD-2270N23.1, FGD6, KHDRBS3, CTC-505O3.1, LHX1, EYA2, DNAAF8, RP11-113C12.4, BRINP2,
L3MBTL3, MPP3, INSM2, DIO3, GYPB, SIX3, POLI, MYO16, PALM, MIXL1, MYT1, TCEA2, RND2, DPYSL4, EMX1, ERBB4, LENG9, ARK2C, RMDN1, RP11-155G14.1, NTS, TBL1XR1, RP11-477G18.2, RPL37P6, SOX11,
RP11-283C24.2, THSD7B, GPAA1, RPL17P22, ISLR2, NAV1, DRAXIN, GDAP1L1, TMEM131, EMX2, METTL22, UNCX, GAL3ST4, RPL36AP40, RPL21P1, DORIP1, OR1AB1P, IL1RAPL2, CNIH2, DCC, TMEM121B, TUT4, WNT7B, SYCE1L, CCDC34,
ST8SIA4, CHD7, DKK4, RPS24P7, ZFHX2, HNRNPA1P40, PTH2, FGF17, PRRT3, OR52A1, CHRNE, NACAD, RP4-814D15.2, TMEM163, CHN2, GPM6A, RP11-67P15.1, RFX3, PCBP4, MEPE, RPS23P1, LRRC4, CER1, LGR5, LHX9,
CTXN1, CHODL, IP6K1, ZFPM2, HCN3, FAM227B, RP11-275I14.2, RHOBTB3, FAM229A, NPIPA3, ANKRD20A11P, MRPL22, P3H2, PNPLA3, RP11-64K12.1, FAM234B, KCNT2, PSMD14, INSM1, CDKN1C, CYP26A1, TMTC3, CNTNAP2, CRIPTO3, CALCR,
DTD2, GJD2, KLHL35, ELAVL3, OSCP1, NANOS3, UQCC2, AC007365.4, NHLH1, MAB21L3, PHF21B, LZTS1, CIBAR1, RP11-83M16.1, GDF11, SRGAP3, PABPC4L, RP11-20I20.1, ZFTA, GPHRB, RP11-2J18.1, UBE2Q2P2, RP11-19G24.2, SOX17, RP11-402J6.3,
RP11-454F8.2, RP11-296O14.1, ZIC3, SERHL2, UBE2Q2P1, CCDC157, INA, GNG8, CELF5, FAM89B, RIMS2, GPC2, KCTD10, SAMD14, PTBP2, LHX5, KLF8, TENM4, SPINK9, GSC, RP11-1042B17.1, H3P6, UBE2R2, GALNT17, SSBP3,
FJX1, DDAH2, GATA6, CABP7, DGKK, TSPAN18, SNHG33, TOP6BL, ZNF74, CCDC81, RD3, AC005086.2, MAP6, NPIPP1, IDH1, LRRC55, IGFALS, CARMIL3, CHST8, KIF5C, MAGEB3, TBR1, ZSWIM5, NDUFB8, STMN2,
CFAP77, ARL4D, TUBA1A, RBBP4, EFCAB8, NEDD8, RPL17P25, DISP3, CTD-2311M21.2, SAMD5, FIMP1, ZFAND6, TRIM36, RP11-536P16.2, NXN, CNGB1, AC005363.9, MAP1B, AC004019.10, RP11-542C16.2, FNDC5, AP1S2, OR7E154P, RP11-119F7.3, BARHL2,
RP11-325O24.5, FEZF1, SERINC5, RPL3P4, HAS2, LPAL2, PRMT8, TMEM169, OR9Q1, RP11-336N8.3, WNT3, DMRTA2, ZIC2, CRIPTO, CCKBR, PLSCR2, RPL17P37, NKTR, RPS15AP11, PSKH2, ACOX3, RP11-61F5.1, RP11-321C24.4, RP11-6K23.1

Gene list: EOMES human tf ARCHS4 coexpression
